VPS45
Homo sapiens, Harmonizome dataset Pathway Commons Protein-Protein Interactions

vacuolar protein sorting 45 homolog (S. cerevisiae). Vesicle mediated protein sorting plays an important role in segregation of intracellular molecules into distinct organelles. Genetic studies in yeast have identified more than 40 vacuolar protein sorting (VPS) genes involved in vesicle transport to vacuoles. This gene is a member of the Sec1 domain family, and shows a high degree of sequence similarity to mouse, rat and yeast Vps45. The exact function of this gene is not known, but its high expression in peripheral blood mononuclear cells suggests a role in trafficking proteins, including inflammatory mediators. Multiple alternatively spliced transcript variants have been found for this gene. [provided by RefSeq, Jul 2013] (NCBI Entrez Gene Database, 11311)

Link: http://www.ncbi.nlm.nih.gov/gene/11311
Set type: interacting protein
Association: protein-protein associations from low-throughput or high-throughput protein-protein interaction data
Measurement: association by data aggregation

Genes (693):
AARS1, ABAT, ABCF1, ABI1, ABR, ACAA1, ACAD9, ACAP2, ACLY, ACO2, ACSF2, ACTB, ACTC1, ACTN1, ACTN4, ADRM1, AGK, AHNAK, ALDOA, ALDOC, ANAPC7, ANKFY1, ANP32A, ANP32B, ANXA2,
ANXA6, ANXA9, AP1S1, AP2A1, AP2A2, AP2B1, AP2M1, AP3B1, AP3D1, AP3M1, AP3S1, APEX1, APPL1, APPL2, ARAF, ARAP3, ARCN1, ARF1, ARF6, ARFGEF1, ARFGEF2, ARFRP1, ARHGAP1, ARHGAP17, ARHGAP18,
ARHGAP8, ARHGEF1, ARHGEF10L, ARHGEF2, ARHGEF26, ARL15, ARL2, ARL5A, ARL6IP1, ARL8B, ARPC4, ASNS, ATG3, ATIC, ATP2A2, ATP5F1B, ATP6V0C, ATP6V1A, ATP6V1B2, ATP6V1C2, ATP6V1D, ATP6V1E1, ATP6V1H, ATR, BAIAP2,
BCAP31, BIN1, BLOC1S1, BLOC1S2, BLOC1S4, BNIP1, BZW1, CAB39, CAD, CALM1, CALR, CAND1, CASK, CCT7, CDC23, CDC42, CDC42BPB, CDC42BPG, CDC42SE2, CDC73, CDIPT, CDK1, CDK11A, CDK2, CDK5,
CFL1, CHEK1, CHMP6, CHP1, CIB1, CISD2, CKAP5, CLASP2, CLCN7, CLIC1, CLN5, CLPB, CLTA, CLTC, CLTCL1, CNDP2, COG3, COG4, COG5, COPA, COPB1, COPB2, COPE, COPG1, COPZ1,
CPLX1, CS, CSE1L, CSNK1D, CSNK2A2, CTSA, CTSD, CTTN, CUL3, CUX1, DAGLB, DCPH1, DCTN2, DDX3X, DGKQ, DHX29, DHX9, DIAPH1, DNM1L, DOCK1, DOCK5, DOP1B, DSP, DTD1, DTNBP1,
DUSP3, DYNC1H1, DYNC1I2, DYNC1LI1, DYNC1LI2, DYNLL1, DYNLRB1, ECPAS, ECSIT, EEA1, EEF1A1, EEF1A2, EEF1G, EEF2, EGFR, EHD1, EHD4, EIF4A1, EIF4G3, ELMO3, ENO1, EPB41L2, EPB41L5, EPHB2, ERBB3,
ERBIN, ERGIC1, ERGIC2, ERLIN2, ESYT1, ETFA, EXOC1, EXOC2, EXOC3, EXOC4, EXOC5, EXOC6, EXOC7, EXOC8, EXPH5, EZR, FASN, FERMT1, FERMT2, FGD3, FGD4, FIG4, FIS1, FKBP1A, FLII,
FLNA, FLNB, FNBP1L, G6PD, GADD45GIP1, GALC, GANAB, GAPDH, GAPVD1, GARS1, GBA1, GBF1, GDI2, GM2A, GNA11, GNAQ, GOLGA7, GOLIM4, GOLPH3, GOLPH3L, GOLT1B, GOPC, GOSR1, GOSR2, GOT1,
GPI, GPRC5A, GRTP1, GSK3B, GSN, GTF3C4, GTPBP1, HADHA, HADHB, HAUS1, HAUS3, HAX1, HDHD5, HEBP2, HGS, HIP1, HIP1R, HLA-B, HNF4A, HNRNPA2B1, HNRNPK, HOOK1, HOOK2, HSP90AA1, HSP90AB1,
HSP90B1, HSPA1B, HSPA5, HSPA8, HSPA9, HSPB1, HSPD1, HSPE1, HSPH1, HTT, HUWE1, HYOU1, IDH1, IDH2, ILK, INPP4B, IPO7, IQGAP1, IRF9, IST1, ITPK1, JAK1, JUP, KHDRBS1, KIF11,
KIF5B, KLC1, KLC2, KLC4, KNTC1, KPNB1, KRT10, KRT18, KRT19, KRT77, KRT8, KYNU, LAMP1, LAMP2, LAMTOR3, LANCL1, LDHA, LEMD3, LIN7C, LRBA, LSG1, LYN, MAD2L1, MAP1S, MAP2K2,
MAP2K3, MAP2K4, MAPK1, MAPK13, MAPK14, MAPK3, MAPK8, MAPKAPK2, MARK2, MCM2, MCM5, MDH2, MED14, MOB1B, MOGS, MON2, MOSPD2, MTHFD1, MTOR, MVB12A, MVP, MYH10, MYH9, MYO6, MYOF,
NAAA, NACA, NAGLU, NAPA, NAPG, NCAPG, NCSTN, NEDD1, NEK6, NEK9, NEU1, NF1, NF2, NHERF1, NIBAN2, NIF3L1, NKIRAS2, NME1, NME2, NPEPPS, NPM1, NRAS, NSDHL, NSF, NUDC,
NUMA1, OPA1, OSBP, OSBPL11, OSBPL3, OSBPL8, OTUB1, OXSR1, P4HB, PABPC1, PACSIN2, PCBP1, PCK2, PCTP, PCYOX1, PDCD4, PDIA3, PDIA4, PDS5A, PDS5B, PDZD8, PFKL, PFKP, PFN1, PGAM5,
PGK1, PGM2, PHGDH, PHLDA2, PHLDA3, PICK1, PIK3R1, PIK3R4, PITPNA, PITPNM1, PKLR, PKM, PLA2G4A, PLCB3, PLEK2, PLEKHA1, PLEKHF2, PLIN3, PMF1, PPM1B, PPP1CA, PPP2R1B, PPP2R2A, PPP2R2D, PPT1,
PRDX1, PRDX2, PRDX3, PRDX6, PRKAA1, PRKAB1, PRKAG1, PRKAR2A, PRKDC, PRPF8, PRXL2A, PSAP, PSEN1, PSMA5, PSMA7, PSMB2, PSMC1, PSMC6, PSMD2, PSMD6, PTK2, PTK2B, PTP4A1, PTPN1, PTPN6,
PTPN9, PUS1, PYGB, RAB10, RAB13, RAB18, RAB1A, RAB1B, RAB20, RAB21, RAB25, RAB2A, RAB35, RAB3GAP2, RAB43, RAB5A, RAB5B, RAB7A, RAB8A, RAB9A, RABEP1, RABL2A, RAC1, RACK1, RALA,
RALB, RAN, RANBP1, RANGAP1, RAP1A, RAP1GDS1, RAP2B, RAP2C, RB1, RBSN, RBX1, REPS1, RHEB, RHOA, RHOF, RHOG, RHOT1, RHOT2, RIC8A, RIN1, RINT1, RMND1, ROCK1, RPL18, RPL31,
RPLP0, RPS10, RPS11, RPS14, RPS16, RPS19, RPS2, RPS24, RPS25, RPS6KA1, RPS6KA3, RPS6KA4, RPS6KA5, RPS7, RRAS, RRAS2, RSU1, RTCB, RUFY1, RUVBL1, SACM1L, SARS1, SCAMP1, SCAMP2, SCAMP3,
SCAMP4, SCARB2, SCFD2, SCYL1, SDF4, SEC22B, SEC23A, SEC31A, SEC61A1, SEC61B, SEC61G, SEL1L, SELENBP1, SEPTIN10, SEPTIN11, SEPTIN2, SEPTIN7, SEPTIN8, SEPTIN9, SF3B1, SFT2D2, SGK3, SH2D3A, SH3BP1, SH3GL2,
SH3GLB1, SH3GLB2, SHD, SHMT2, SIGMAR1, SIN3A, SKP1, SLC30A9, SLC3A2, SMAD2, SMAD4, SMC1A, SMC3, SMC4, SNAP23, SNAP29, SNAPIN, SNF8, SNTB2, SNTG1, SNX1, SNX12, SNX13, SNX14, SNX15,
SNX17, SNX2, SNX27, SNX3, SNX4, SNX5, SNX6, SNX7, SNX8, SNX9, SPC25, SPTAN1, SSBP1, STAM, STARD7, STAT1, STAT3, STAT5A, STAT5B, STAT6, STEAP3, STK38, STK39, STOML2, STX12,
STX16, STX17, STX18, STX3, STX4, STX5, STX7, STXBP2, STXBP3, SYK, SYNCRIP, SYNE1, SYNJ2BP, TAGLN2, TAOK1, TAOK3, TAP1, TAP2, TBC1D1, TBC1D10B, TBC1D15, TBC1D17, TBC1D4, TBC1D9B, TELO2,
TGFBRAP1, TIMM44, TJP2, TKT, TLN1, TM9SF1, TMED1, TMED10, TMX1, TNFAIP8, TNK1, TNPO2, TPI1, TPM1, TRAP1, TRAPPC3, TRAPPC4, TRAPPC5, TRIM25, TRIM28, TSC1, TSG101, TTC19, TTI1, TUBA1A,
TUBA1B, TUBA1C, TUBA3C, TUBB, TUBB1, TUBB2A, TUBB3, TUBB4B, TUBGCP2, TXLNA, TXN, UBC, UBE2L3, UGDH, UNC93B1, URGCP, USE1, USO1, USP9X, VAC14, VAMP3, VAPA, VAPB, VASP, VCL,
VCP, VPS11, VPS16, VPS18, VPS25, VPS26A, VPS28, VPS29, VPS33A, VPS33B, VPS35, VPS36, VPS37B, VPS39, VPS51, VPS52, VRK1, VTA1, WASH2P, WASHC4, WASHC5, WDFY1, WDFY3, WDR1, WLS,
XPO4, XPO5, XPO7, XPOT, XRCC5, XRCC6, YBX1, YBX3, YIF1A, YKT6, YWHAB, YWHAE, YWHAZ, ZFPL1, ZNF827, ZNFX1, ZW10, ZWILCH
